Organism: Homo sapiens
Source: Harmonizome dataset GO Biological Process Annotations 2023
Set type: biological process
Association: gene-biological process associations from curated gene annotations
Measurement: association by literature curation

Genes (9):
- CYBA (cytochrome b-245 alpha chain)
- EMILIN1 (elastin microfibril interfacer 1)
- EMILIN2 (elastin microfibril interfacer 2)
- FOXP1 (forkhead box P1)
- GRN (granulin precursor)
- MAPKBP1 (mitogen-activated protein kinase binding protein 1)
- MMRN2 (multimerin 2)
- NLRP10 (NLR family pyrin domain containing 10)
- SIGLEC16 (sialic acid binding Ig like lectin 16 (gene/pseudogene))

Gene list: regulation of defense response to bacterium
Any process that modulates the frequency, rate or extent of defense response to bacterium. (Gene Ontology, GO_1900424)
Link: http://amigo.geneontology.org/amigo/term/GO_1900424
